retinopathy of prematurity
Homo sapiens, Rat Genome Database disease ontology annotations

A bilateral retinopathy occurring in premature infants treated with excessively high concentrations of oxygen, characterized by vascular dilatation, proliferation, and tortuosity, edema, and retinal detachment, with ultimate conversion of the retina into a fibrous mass that can be seen as a dense retrolental membrane. Usually growth of the eye is arrested and may result in microophthalmia, and blindness may occur. (Dorland, 27th ed)

Identifier: DOID:13025
Synonyms: premature retinopathy; Prematurity Retinopathies; Prematurity Retinopathy; Retrolental Fibroplasia; Retrolental Fibroplasias
Parent terms: is a retinal disease; is a Premature Infant Diseases
Child terms with annotated genes: Oxygen-Induced Retinopathy (37)
Evidence codes: EXP inferred from experiment; IAGP association of genotype and phenotype; IDA direct assay; IEP expression pattern; ISO sequence orthology

Genes annotated directly (32):
- ADRB3 (adrenoceptor beta 3): ISO PMID:20739470
- AGT (angiotensinogen): EXP from CTD PMID:15387897
- ANGPT2 (angiopoietin 2): ISO PMID:17065527 | susceptibility, ISO PMID:17692314
- C6 (complement C6): IAGP from ClinVar PMID:16199547
- C7 (complement C7): IAGP from ClinVar PMID:16771861
- COL2A1 (collagen type II alpha 1 chain): IAGP from ClinVar PMID:20179744
- DLL4 (delta like canonical Notch ligand 4): treatment, ISO PMID:30652694
- EPO (erythropoietin): ISO PMID:24630601
- EPOR (erythropoietin receptor): ISO PMID:24630601
- FLT1 (fms related receptor tyrosine kinase 1): ISO PMID:21731737 | treatment, ISO PMID:30652694
- HGF (hepatocyte growth factor): IEP PMID:10751359
- HLA-B (major histocompatibility complex, class I, B): IAGP PMID:24033735
- HLA-DRB1 (major histocompatibility complex, class II, DR beta 1): susceptibility, IAGP PMID:24033735
- ICAM1 (intercellular adhesion molecule 1): ISO PMID:20368504
- IGF1 (insulin like growth factor 1): IEP PMID:20085549; ISO PMID:16500767
- IGFBP3 (insulin like growth factor binding protein 3): IEP PMID:23202391
- IHH (Indian hedgehog signaling molecule): IAGP PMID:18787502
- IL10 (interleukin 10): IEP PMID:19700197
- IL1B (interleukin 1 beta): ISO PMID:23113620
- IRAK4 (interleukin 1 receptor associated kinase 4): IAGP from ClinVar PMID:12637671
- KDR (kinase insert domain receptor): IEP PMID:18408080; ISO PMID:15039215; ISO PMID:21731737 | treatment, ISO PMID:30652694
- NDP (norrin cystine knot growth factor NDP): severity, IAGP PMID:9152134
- NOS1 (nitric oxide synthase 1): ISO PMID:23204802
- NOS2 (nitric oxide synthase 2): ISO PMID:23204802
- NOS3 (nitric oxide synthase 3): severity, IAGP PMID:18334945
- NOTCH1 (notch receptor 1): treatment, ISO PMID:30652694
- RAX2 (retina and anterior neural fold homeobox 2): IAGP from ClinVar PMID:25741868
- SERPINE1 (serpin family E member 1): IDA PMID:14638747
- SERPINF1 (serpin family F member 1): ISO PMID:21738387
- SOD1 (superoxide dismutase 1): susceptibility, IAGP PMID:22958044
- VEGFA (vascular endothelial growth factor A): IEP PMID:10751359
- XRCC4 (X-ray repair cross complementing 4): IAGP from ClinVar PMID:25741868

Shown not to apply (1):
- IGF1 : no association, IEP PMID:20214047

Further genes annotated to more specific terms (28):
AMIGO2, CCL2, BCL2, HIF1A, CSNK2A1, EFNB2, TUG1, CSNK2A2, EPHB4, GHSR, FASLG, MIR145, FAS, MOBP, STAT3, CSNK2B, MIR126, GHRL, TNF, HMGB1, PTAFR, ADIPOQ, CASP3, NTN1, CCN1,
MAPK8, PTGER3, PPARG
